# myoblast development

Organism: Rattus norvegicus
Source: Gene Ontology annotations
Aspect: biological process
Evidence codes: IEA electronic annotation; ISO sequence orthology

The process whose specific outcome is the progression of the myoblast over time, from its formation to the mature structure. A myoblast is a mononucleate cell type that, by fusion with other myoblasts, gives rise to the myotubes that eventually develop into skeletal muscle fibers.

Genes annotated directly (3):
- Megf10 (multiple EGF-like domains 10): involved in, IEA; ISO
- Sdc1 (syndecan 1): involved in, ISO
- Sox15 (SRY-box transcription factor 15): acts upstream of or within, ISO

Identifier: GO:0048627
Parent terms: is a cell development; part of myoblast differentiation
